Organism: Mus musculus
Source: miEAA, GO Annotations indirect mature

microRNAs (10):
mmu-miR-130a-3p, mmu-miR-1199-5p, mmu-miR-142a-3p, mmu-miR-24-3p, mmu-miR-155-5p, mmu-miR-301b-3p, mmu-miR-149-5p, mmu-miR-1934-5p, mmu-miR-1896, mmu-miR-425-5p

microRNA set: ciliary neurotrophic factor receptor complex (GO:0070110)
